Abnormal Lower Incisor Morphology MP:0030136
Mus musculus, Enrichr library MGI Mammalian Phenotype Level 4 2024

Set type: genes associated with a phenotype
Resource: http://www.informatics.jax.org/

Genes (11):
- Nectin3 (nectin cell adhesion molecule 3)
- Pax9 (paired box 9)
- Osr2 (odd-skipped related 2)
- Tnn (tenascin N)
- Ltbp1 (latent transforming growth factor beta binding protein 1)
- Bmp7 (bone morphogenetic protein 7)
- Zmpste24 (zinc metallopeptidase, STE24)
- Enam (enamelin)
- Nectin1 (nectin cell adhesion molecule 1)
- Irx1 (Iroquois homeobox 1)
- Nfic (nuclear factor I/C)
